GO term: establishment of protein localization
Species: Gallus gallus
Database: Gene Ontology annotations
Description: The directed movement of a protein to a specific location.
Identifier: GO:0045184
Synonyms: establishment of protein localisation; protein positioning; protein recruitment
Parent terms: is a establishment of localization
Child terms with annotated genes: protein targeting (97); protein transport (476); establishment of protein localization to extracellular region (40); establishment of protein localization to juxtaparanode region of axon (1); establishment of protein localization to organelle (180); establishment of protein localization to membrane (123)
Aspect: biological process
Further genes annotated only to more specific terms: 561
Evidence codes: IBA biological aspect of ancestor; IEA electronic annotation

Genes annotated directly (2):
- WDPCP (WD repeat containing planar cell polarity effector): involved in, IBA
- CEP55 (centrosomal protein 55): involved in, IBA; IEA

Genes annotated directly: involved in, IEA (17):
- IFT122 (intraflagellar transport 122)
- ELFN1 (extracellular leucine rich repeat and fibronectin type III domain containing 1)
- HINFP (histone H4 transcription factor)
- RDX (radixin)
- ANK3 (ankyrin 3)
- CHMP1B (charged multivesicular body protein 1B)
- PRICKLE1 (prickle planar cell polarity protein 1)
- MDM2 (MDM2 proto-oncogene)
- KIF13B (kinesin family member 13B)
- KIF13A (kinesin family member 13A)
- PHLDB2 (pleckstrin homology like domain family B member 2)
- CHMP2A (charged multivesicular body protein 2A)
- RCC2 (regulator of chromosome condensation 2)
- ELFN2 (extracellular leucine rich repeat and fibronectin type III domain containing 2)
- ITGA8 (integrin subunit alpha 8)
- IST1 (IST1, ESCRT-III associated factor)
- PLEKHA1 (pleckstrin homology domain containing A1)
